Organism: Homo sapiens
Source: ChEA3 tissue library, prostate
Content: genes co-expressed with the factor in samples of this tissue

Co-expressed genes (300):
PROSER1, SCAF4, CCNK, NUP214, SAP130, POM121, MED14, UTP3, CSNK2A2, CA5BP1, GORASP2, PATL1, SEC24B, SP2, CNOT1, RAB7A, TBP, POM121C, ZBTB21, N4BP1, PAK2, FOSL1, PPP1R10, ZNF398, ANKRD17,
MAPK1IP1L, NUP153, SERTAD2, ZNF280C, ITGB1P1, OTUD4, NOL7, RNF111, MYD88, SPRED2, C18ORF21, VAPB, VEZF1, LSM12P1, ZNF134, ATXN2L, GATAD2A, NFKB1, HIVEP2, TNFRSF21, NCOA6, TXLNG, RCOR1, MID2, ABHD5,
NKRF, MTRNR2L6, ALOXE3, CLINT1, PRRC2C, EIF4G2, RP11-62J1.3, PITPNB, RFX7, AGO2, MYO1B, TAF4, CTC-432M15.3, ASAP1, ITGA2, ASXL2, ZXDB, SMCO2, LTV1, AC008522.1, CORO1C, CHRAC1, RP11-1113L8.6, ZNF142, PPTC7,
GCLM, ZSWIM6, HUWE1, KIAA1549L, ZSCAN22, CCDC6, RNF4, RIPOR1, MRTFA, PPRC1, CD274, RP11-640B6.1, PLCXD2, SENP1, ASAP2, SLC20A2, DSTNP1, AP1G1, ELF1, GAREM1, EXPH5, C3orf52, FAM222B, TRMT6, CEACAM1,
DSG2, IGF2BP2, PSMF1, MAST4, SYNJ1, TFG, RIPK2, FHIP1A, LMO7, TRBV10-3, PRDM4, RAB22A, R3HDM1, HIVEP1, TRBVA, ZNF281, PAPOLA, KPNA4, SMG7, ARCN1, MUC7, MED26, RB1, ZBTB34, TEAD1,
POLR2A, PALS1, EDN1, MED13, SPIRE1, STK35, LIPM, SLC7A6, ZNF35, CNOT4, ATXN1L, CABLES2, H2BC7, TICAM1, MAX, CD55, NAV2, CREB5, KIF2A, CNOT3, ELF4, MTRNR2L8, CKAP4, NOP56P3, HNRNPH3,
TPM4, ARSJ, OLA1, RP11-603J24.9, GPRC5A, BZW1P2, CTD-2207O23.3, PPP4R4, ATP5PF, NDST2, RAET1L, SEC14L1, ECD, FOXA2, BRPF3, TTLL4, ZNF823, PSMD1, MROH3P, TRMT5, CDCP1, TBC1D23, MAPK6P3, REST, RPL7P25,
TAB2, KLF5, HMOX1, CAB39, INO80, SLC38A12, TTC9, MFAP1, SEC24A, SH3BP4, RPS2P44, OXTR, GSK3B, GPHN, TRIM25, PALB2, BMAL2, CLOCK, TRBJ1-2, BIRC3, SLK, RNF38, MED1, ZNF296, BRCC3,
MET, ARHGAP42, UTP4, RP11-247I13.6, PRPS1P2, SGPP2, ZNF746, KDELR2, CDYL, SERPINB8, VDAC2, SQOR, TMEM131, SIX4, NCOA3, RAD18, EHD4, ELK3, SH3D19, CCT4, TRBV24-1, WDR36, EZR, ZNF165, PSME3,
ARL14, FBXO30, CASP3, TRBV12-4, CLDN1, SMAD3, ANAPC1, GNA13, SMCR8, FRS2, UTP15, EIF4EBP2, FBXW10B, OXSR1, ABLIM1, DHX32, SRGAP1, VN1R82P, IFNA20P, REXO1L2P, NIPA1, PSMD12, DUSP7, MYO5B, STAM,
HBEGF, GALNT5, TRBV10-1, TGFB1, NIP7, MYO5A, ZNF384, NIFK, ZDHHC9, TCF20, CTD-2557P19.4, PAX9, NOL4L, APC, GCSAM, ZBTB5, TP53BP2, ZFP91-CNTF, OSBPL2, PANX1, CMIP, IL13RA2, PRR14L, ZSCAN12P1, JOSD1,
MALL, ITGB8, SNRPD1, TULP4, SLC9C1, ZBTB39, NRIP1, ZNF41, GSPT1, SP1, CDC27P1, WAPL, SYF2P2, OR2A7, RP11-762I7.5, TRBV5-7, CDV3, TMEM92, TRIO, LCN2, RP11-342M3.2, NR1D1, EIF3A, CLCF1, POLR1C

Transcription factor: PLAGL2 (PLAG1 like zinc finger 2)
